# propantheline

Organism: Homo sapiens
Source: DSigDB
Evidence: PubChem bioassay activity

Targets (2):
- CYP1A2 (cytochrome P450 family 1 subfamily A member 2)
- CYP2D6 (cytochrome P450 family 2 subfamily D member 6 (gene/pseudogene)): Potency 1.2589 uM; Potency 31.6228 uM
